(3R)-hydroxyacyl-[acyl-carrier-protein] dehydratase activity
Nakaseomyces glabratus CBS 138, Gene Ontology annotations

Catalysis of the reaction: a (3R)-hydroxyacyl-[acyl-carrier-protein] = a (2E)-enoyl-[acyl-carrier-protein] + H2O.

Identifier: GO:0019171
Synonyms: 3-hydroxyacyl-[acyl-carrier protein] dehydratase activity; 3-hydroxyacyl-ACP dehydratase activity
Parent terms: is a hydro-lyase activity
Aspect: molecular function
Evidence codes: IEA electronic annotation

Genes annotated directly (2):
- CAGL0D00528g: enables, IEA
- CAGL0J10868g: enables, IEA
